# Radiotherapy

Organism: Homo sapiens
Source: DGIdb

Targets (7):
- ATM (ATM serine/threonine kinase): JAX-CKB
- IDH1 (isocitrate dehydrogenase (NADP(+)) 1): JAX-CKB
- KEAP1 (kelch like ECH associated protein 1): JAX-CKB
- MSH3 (mutS homolog 3): JAX-CKB
- PIK3CA (phosphatidylinositol-4,5-bisphosphate 3-kinase catalytic subunit alpha): JAX-CKB
- STK11 (serine/threonine kinase 11): JAX-CKB
- TP53 (tumor protein p53): JAX-CKB
